Organism: Homo sapiens
Source: Probes & Drugs

Targets (16):
- GABRD (gamma-aminobutyric acid type A receptor subunit delta): biochemical pActivity 5.2
- GABRA4 (gamma-aminobutyric acid type A receptor subunit alpha4): biochemical pActivity 5.2
- GABRB2 (gamma-aminobutyric acid type A receptor subunit beta2): biochemical pActivity 5.2
- GABRG3 (gamma-aminobutyric acid type A receptor subunit gamma3): biochemical pActivity 5.2
- GABRA6 (gamma-aminobutyric acid type A receptor subunit alpha6): biochemical pActivity 5.2
- GABRA5 (gamma-aminobutyric acid type A receptor subunit alpha5): biochemical pActivity 5.2
- GABRQ (gamma-aminobutyric acid type A receptor subunit theta): biochemical pActivity 5.2
- GABRB3 (gamma-aminobutyric acid type A receptor subunit beta3): biochemical pActivity 5.2
- GABRG1 (gamma-aminobutyric acid type A receptor subunit gamma1): biochemical pActivity 5.2
- GABRB1 (gamma-aminobutyric acid type A receptor subunit beta1): biochemical pActivity 5.2
- GABRG2 (gamma-aminobutyric acid type A receptor subunit gamma2): biochemical pActivity 5.2
- GABRA2 (gamma-aminobutyric acid type A receptor subunit alpha2): biochemical pActivity 5.2
- GABRA1 (gamma-aminobutyric acid type A receptor subunit alpha1): biochemical pActivity 5.2
- GABRP (gamma-aminobutyric acid type A receptor subunit pi): biochemical pActivity 5.2
- GABRA3 (gamma-aminobutyric acid type A receptor subunit alpha3): biochemical pActivity 5.2
- GABRE (gamma-aminobutyric acid type A receptor subunit epsilon): biochemical pActivity 5.2

Compound: PD181359
